negative regulation of glycolytic process through fructose-6-phosphate
Sus scrofa, Gene Ontology annotations

Any process that stops, prevents or reduces the frequency, rate or extent of glycolytic process through fructose-6-phosphate.

Identifier: GO:1904539
Synonyms: down regulation of glycolysis through fructose-6-phosphate; down regulation of glycolytic process through fructose-6-phosphate; down-regulation of glycolysis through fructose-6-phosphate; down-regulation of glycolytic process through fructose-6-phosphate; downregulation of glycolysis through fructose-6-phosphate; downregulation of glycolytic process through fructose-6-phosphate
Parent terms: is a negative regulation of glycolytic process
Regulates: negatively regulates glycolytic process through fructose-6-phosphate
Aspect: biological process
Evidence codes: IEA electronic annotation

Genes annotated directly (2):
- PFKFB1 (6-phosphofructo-2-kinase/fructose-2,6-biphosphatase 1): involved in, IEA
- PPP2CA (protein phosphatase 2 catalytic subunit alpha): involved in, IEA
